microRNA set: UAGAGCC
Species: Mus musculus
Database: miEAA, miRBase Seed family mature

microRNAs (1):
- mmu-miR-7689-3p
